Organism: Homo sapiens
Source: Enrichr library Rummagene signatures
Set type: gene sets mined from supplementary tables of open-access papers
Resource: https://rummagene.com/

Labelled down (42):
PKD1 AP3D1 TNFRSF9 DDC SLC9A7 DHH WNT16 GHSR SVEP1 MINPP1 UBA7 HP CD36 TSHR S1PR3 KCNA1 PPARD AP2A2 SELP CHDH CNFN BDNF ZNFX1 BBS2 YJEFN3
COG4 CHRM3 BACE1 HPR CLCA2 NIP7 STAB2 SSTR4 GJC1 NOTCH2 NOTCH3 ZFYVE16 ADGRB2 SOD1 PRSS36 ADRA2A MEP1B

Set: PMC4893630-srep27357-s4.xls-IP Down Regulated B2-Unnamed 8
Study: PMC4893630
